Organism: Macaca mulatta
Source: Gene Ontology annotations
Aspect: biological process
Evidence codes: IEA electronic annotation

Genes annotated directly (2):
- DDIT3 (DNA damage inducible transcript 3): involved in, IEA
- SOSTDC1 (sclerostin domain containing 1): involved in, IEA

GO term: negative regulation of determination of dorsal identity
Any process that stops, prevents, or reduces the frequency, rate or extent of determination of dorsal identity.
Identifier: GO:2000016
Parent terms: is a negative regulation of multicellular organismal process; is a regulation of determination of dorsal identity
Regulates: negatively regulates determination of dorsal identity
